Organism: Homo sapiens
Source: Alliance of Genome Resources disease annotations
Evidence codes: IAGP association of genotype and phenotype

Associated genes (1):
- NNT (nicotinamide nucleotide transhydrogenase): implicated, IAGP

Disease: glucocorticoid deficiency 4 with or without mineralocorticoid deficiency
A familial glucocorticoid deficiency that has material basis in homozygous or compound heterozygous mutation in the NNT gene on chromosome 5p12.
Identifier: DOID:0061243
Synonyms: GCCD4; Glucocorticoid Deficiency 4
Parent terms: is a autosomal recessive disease; is a familial glucocorticoid deficiency; is a Adrenal Insufficiency
